Urinary_bladder (part 5 of 6)
Homo sapiens, Enrichr library Jensen TISSUES

Set type: genes or proteins expressed in a tissue or cell type
Resource: http://tissues.jensenlab.org/

Genes, continued:
PSEN2, NRN1, BUD13, ZNF524, CIAO1, PGLS, GMFB, RNF222, ACKR4, COL4A5, ETAA1, TBC1D13, SIPA1L2, TCP10L2, PRAME, PMP2, RPL35, AHCTF1, B1AKH7, CD248, IL13RA2, FRG2, CHST2, ARV1, CD37,
GLT6D1, LOC388813, LRP2, GMNC, CACNA1G, PPP1R2, CERK, GPR107, NSUN6, SLC39A14, LIFR, CLYBL, NOP53, FN1, RDM1, CCDC149, ZNF438, RB1CC1, KRT14, PXN, ZNF276, SERPINB7, PF4V1, MOCS2, RASA3,
ACAD8, SETDB1, RNF6, ST14, DMRTA2, KCNH2, EIF1B, APLP2, SUSD5, FOLH1, C2orf80, CLN8, ITCH, PTPN18, NUDT11, ANKFY1, CCR1, KDELR2, PCDH11Y, GLB1L2, SLC47A1, MAPKAPK2, VAT1, METTL16, PAX3,
H2BC3, DCTN1, CCL22, SLC35F4, SNAPC5, DYNC1LI2, SLC2A13, ZNF454, ENPP5, DNAJC15, LPGAT1, HMX2, CDKN2B, CD38, GAPDH, TP53I11, HBG1, PEX39, F2Z353, PLS1, PIP4K2B, MPZ, IL20RA, GCNT2, AADAT,
FAM193A, SEC22A, SERINC4, PCBP2, ZCCHC7, TIMD4, CTNS, KAZN, IL18, PLEKHG4, APRT, WSCD2, PSMD11, SLC52A1, PTAFR, VDR, BCL2L2, GREM2, BAZ1B, TIRAP, SEC61B, ELMO1, WDR55, ITIH5, RSBN1L,
TCP11L2, POLD2, DNAI3, ZNF691, EIF4G3, ENPEP, PHF3, TMEM106A, PNMA6A, CARTPT, B3GNT5, SPATA31E1, SLC9A7, SMC5, ZNF184, MRPS35, DNPH1, POLA2, TEAD3, MRPL49, SLC25A24, KAT7, ARF4, CCDC50, PCID2,
FAM133B, RHEBL1, MATCAP2, NUP85, FABP7, GALNT18, ZNF845, TRIM25, JAM2, TSPO, TMEM67, PTPRF, NACC1, TRMT61A, MKRN1, SIGLECL1, LPIN2, CCT4, MIS18A, PGK1, SMAGP, CEP63, MMP19, TFRC, EXOSC10,
TAMALIN, PDCD2L, IPO5, CEBPZ, AKR1B15, CTTN, INTS3, VWA5A, CHRDL2, GK2, FMO5, DLX3, COLGALT1, RTL5, AIRIM, SMO, LGSN, ZNF711, CMTR1, SMAD3, LRMDA, LIG4, CLIP4, SFMBT2, RCL1,
MTPAP, LIN54, TLL1, WNT16, ADAMTSL1, ACTA1, NALF1, TSTD1, SH3BP5L, SLC15A2, PTGIR, TYK2, ZNF148, MKNK2, CMPK2, ZNF497, GSTM2, PILRB, H3-5, CHST7, PSMD14, ZNF264, HTR1D, FGF5, TRAPPC12,
IL1B, AAGAB, HOOK1, GOLGA6L6, TBATA, PRPSAP2, CDO1, GNAL, CARD8, HNRNPUL1, ASCC2, PTPN20, CORO2B, CENPO, CFI, HDAC7, MMP9, NCBP2, PAIP1, TPH1, ERGIC3, DLX5, SLC5A3, ADRA2C, MT-ND3,
THOP1, ANKS3, EIF4EBP1, SMTN, ANO6, BTBD19, KIF13A, GIMAP6, DIPK2A, RBPMS, DNAJC21, DIRAS3, NHP2, ZNF583, CARD11, APOA1, ZIM3, ATP13A2, SLC25A28, PRXL2C, ILK, GPR65, CTSS, CNTROB, DPP4,
ADPRM, RIMS1, WHAMM, BCL7C, VAMP2, TCEA2, GCH1, ZC3H14, GPR161, GET1, DLG4, SPATA20, HMGN5, FDFT1, SERINC2, SPDL1, PEBP1, NPDC1, CDK17, MMADHC, PHYHD1, SMAD9, RAB36, DEGS1, NMD3,
EIF3A, MYO9A, H4C3, COL23A1, INKA2, GPR50, VCAN, GIGYF1, ZNF446, DLL1, RNF112, UBE2Q1, B3GNT9, ARPC3, VAMP4, PRDM1, IGDCC4, ZNF331, PHF11, GALNT17, ATG101, PES1, WDR81, ZEB2, C20orf96,
GSTA5, ANKRD40, VPS4B, CST1, GUCY2F, ZNF451, HNRNPU, CCR2, GRAPL, NEDD4, BDKRB1, TSPAN5, DHX29, PABPN1L, FIGN, FOXP4, LST1, METTL4, MYG1, MTARC1, ATE1, SPATA6L, ARL16, RFTN2, SEMA3G,
CDH5, SPINT1, H2BC15, ZNF341, LRIT3, TWSG1, POGZ, TMED1, CDSN, CXCL14, PLCE1, H2BC21, ANKRD46, WBP11, GCNT7, NLRP13, TIGAR, ZCRB1, SLC15A5, TTC1, CCDC112, PAM, KRT33B, FHL1, GK,
PRR14, CD1B, IL2RB, SAE1, PWWP2B, C1QTNF12, PLEKHM2, MED8, MANEA, EDF1, STC2, HAUS1, ACSM3, GNA14, MDFI, SPRED2, PIM3, CDC20B, ZBTB3, ENY2, SUN1, LPAR2, CENPV, BST1, GPX2,
SPATA21, RANBP1, DKKL1, ORMDL2, DPP9, UBE3D, FAM241A, ZFYVE19, REL, SIAE, DNAJC6, PKLR, NFATC2, ESAM, DNAJC4, UBAC1, RAPGEF5, EFR3B, NME1, TDP2, CTPS1, UNC5B, FOXD3, A4GALT, B4DNW2,
TEX9, FLG, C19orf53, CPXM1, MFAP1, SMOX, CPSF4L, PLEC, LPL, CSRNP1, KCTD8, EP300, GALNS, DOCK7, ZNF574, ZSCAN4, TDRD7, SLC8A3, RNF167, TMPRSS11E, EID2B, SDHD, ZBTB5, TARS3, HBEGF,
EFNA5, WASHC3, ZNF275, CHUK, TFAP2A, DENND2C, ASPA, HINT3, PGR, COXFA4, C19orf12, MCM2, STARD10, PRSS36, NT5DC2, ZSCAN22, NDOR1, DUSP28, TRNT1, NRK, TCP1, CAB39, NUAK2, NOL3, WFDC2,
FUT5, FDXR, POLE2, CERS6, RB1, PORCN, MIER1, CD69, IRF9, MPST, AUTS2, IGSF22, TPRA1, PBK, CD83, F8, UBQLN2, NSRP1, RGL1, SNRPA, ENTREP2, PELO, FLRT2, TENM2, NOAZFP,
TRPM4, ZNF880, CA11, CDNF, KRT4, AREL1, CORIN, ABHD1, C4orf51, POC5, CCL3, SCN3A, H2AC19, PLEKHA8, RPAP2, PALM2AKAP2, PRRT1, SLC7A8, VWA2, LIMCH1, TBC1D3H, ACOT9, ZNF22, SRA1, UBE2NL,
UVRAG, C1QTNF9, KLF15, NOLC1, KIAA0825, WNT7A, BLZF1, FAM131B, LRRC10, BEND3, NLRP14, LRRC37B, UBE2N, ZNF573, PTGER3, PDCD1LG2, MLF2, AK9, RRP1B, STX6, MAP4, NPTX2, SMC6, ARL2BP, MTERF2,
CACNB1, EPHA5, SAXO6, CD84, CHMP1A, MTHFR, ACADL, PCF11, HTR1E, GGCX, H3C1, COL9A3, CXCR3, R3HCC1, MRPL48, CTH, KIF15, PSMD13, HMGN2, FASTKD3, SFT2D1, EPB41L3, SGCZ, EML1, SSTR3,
CTDNEP1, COQ2, DYNC2H1, H2AC1, CUL2, ATAD2, VSTM2A, TIPARP, OGT, FAM3B, ENO4, OLR1, TRAK1, CDC34, POMGNT1, RRAD, EVC, ZNF23, SDR42E2, COX6A1P2, CPVL, WAPL, TMEM63A, DGCR2, POP7,
TIPE3, TMEM182, DTD2, HOXC8, BZW2, BIK, PSMC6, ACCSL, ZNF25, IGFALS, EML6, ADAMTS15, CDC50A, COMT, PPIL4, GPX3, PAPOLG, VPS29, ARFGEF2, HMMR, GRP, HMGXB3, INO80E, CTNNA1, NDUFB6,
KGD4, SLFN12L, CLASP1, KRABD5, KLHL13, LOC100131514, CBX8, RAB8A, DUT, GTF3C1, DIAPH3, RIMS2, NEDD9, MYADM, ZNF560, LRGUK, MASP1, SERPING1, SCN9A, PIP4K2C, IFRD2, UBE2Z, HDGFL2, TMEM35B, CUL5,
PREPL, ZNF75A, RSBN1, SST, ZNF223, PDXP, PPP4C, SERPINB10, STK17B, ZNF93, RNLS, ZNF654, ZNF358, TMED10, APOLD1, IARS1, LLGL1, MRAP2, RUSC1, CCDC70, HSD17B14, B3GAT3, LIPI, GALNT2, SLA,
STAB1, ITPR2, ACTMAP, FPR3, CHST8, C8orf34, SLC44A5, SLC7A10, ZP1, RPL22, SUSD4, GNPDA2, SYNE1, BRDT, MR1, MPP7, DPPA2, NANP, PEX5, DPAGT1, STK39, TNFRSF10B, MTARC2, BEAN1, FECH,
CARD9, HSPA1L, SYNDIG1L, ZC3HAV1L, KXD1, SLC6A15, RPS6KA5, DENND10, CAMK1G, MARCHF8, KLHDC4, STK36, METAP2, GRK5, PSMB7, SSU72, CNTLN, CDK2AP2, PMAIP1, SIRPG, CYYR1, PLEKHG2, MARK4, POLR1E, DOHH,
OR1Q1, EHHADH, RNF38, MYH15, LDOC1, ADAR, NLRC4, SNRNP200, ERI3, FLT1, SELENOO, TMEM229A, WDR83, FABP5, MAX, DIO2, RNF10, LZTS3, PLCXD2, MKLN1, HERC6, TMOD4, GSTCD, MAEA, KRT33A,
DUSP6, MUC17, SIGMAR1, RARRES1, SP1, WFIKKN1, EGFR, SLC38A5, SCRIB, BIN3, MRGPRX2, RNF170, LINC01548, NOTCH2NLA, LY6D, PSMA7, SPATA31D1, NOA1, LRRC18, IGSF1, SIGLEC7, SLF2, GPR146, FOXN3, MED10,
GADD45A, EFCAB13, EME2, LRSAM1, FCHSD1, HOXA11, COASY, YY1, ALAS1, SHANK1, RAMP1, HCN3, PKNOX2, CA2, ZNF30, DEF6, EXOC3-AS1, GIMAP8, ATF4, ZSCAN16, TTC39A, MRPL27, PDXDC1, ATP6V0D1, KCNG1,
FSTL4, CIDEB, DCAF10, ANAPC10, SOX4, C19orf33, GNAT1, HMGN1, KLHL34, PLCG2, LMLN, CMBL, IGF2BP2, FANCI, GALP, ENTPD6, MPZL2, CDC42EP3, LRRC73, GPHN, TUFT1, PHLDA1, SOX12, SMYD2, HIF1AN,
CLMP, C22orf46P, OR5T2, TNFRSF6B, WNT7B, SDF4, ALKBH2, EXT1, BRPF1, COQ8B, PAM16, ZNF12, USP50, PHC3, HS1BP3, ZSWIM6, HMOX1, RBBP8, SATB1, IMPA2, BZW1, ZNF670, MOK, CDH4, PET117,
SUCLG2, FCRL3, KIAA1958, CENATAC, NTHL1, TIMP2, IL22RA2, E7ENT1, FAM168B, ANG, PRRG4, LAMC2, PURG, UTP14A, DDX49, TNNI3K, HAT1, SEC63, POLG, HEBP2, TOP3B, LGI2, LRWD1, RPL36AL, DEFA1,
KYNU, KRTAP9-8, KANSL1L, E2F4, PHGDH, OLFML3, HNRNPD, CETN3, FBXL19, CPEB4, LDHC, PLA2G12B, SMCO3, TSPAN4, USP28, RNF115, ENTPD1, MCAT, H2AC25, KCNH4, RNF20, DNA2, EXOSC3, ESPN, NFXL1,
SF3B6, C11orf58, H2BC14, NKRF, ABCA8, OIP5, RFC4, SPATA17, TRIM8, VSIG2, BHLHE41, GARIN4, FGF3, TGM6, PPM1K, SMARCD1, FCRLA, H2AC18, SH3PXD2B, ZNF169, ADAMTS18, ZBED5, IGHMBP2, DDC, DPY19L2,
RUMY2, BTN3A3, RILP, MTRES1, WDR93, DLAT, TMEM47, PRICKLE1, GRIP1, DUSP22, TMC7, MICU3, SULT1C4, FGF2, HSPA9, ST8SIA1, MID2, SMARCC2, DENND6A, D6RHG8, CD99L2, GAREM1, TCF4, CST9, MAPRE3,
CIAO2B, HAND1, LRPPRC, ADAMTS7, B4GALT5, NAALADL1, EXD1, HS2ST1, MMP25, SUN2, SAR1B, S1PR4, PLPP6, DNMBP, DDX42, SLITRK5, WNT4, SP4, ZNF536, NBN, SIAH2, ESS2, DCUN1D1, ADIPOR2, WDTC1,
CARD6, THAP10, ZNF346, SRGAP1, ABCC11, ALKBH1, CIMIP1, CES2, GRN, TSPAN2, SLC2A9, VHL, RPP14, ZNF527, JAML, NCOA6, ZNF143, THAP9, TMEM260, POTEB, SLC16A6, CCR6, ETFRF1, ZSCAN5B, GPRC5A,
TRPC4, SLC10A7, ZNF92, MGRN1, DRP2, PRPF31, PMFBP1, TTC12, FSTL3, LPCAT2, SGCB, NAP1L5, CDC42EP5, PTGFRN, CASD1, POLR2H, DNAJC7, INO80D, ZBTB1, TNNI2, RAPSN, ABLIM1, ABRAXAS1, HMGB3, NRIP1,
AKAP9, SIRPA, CDH8, MBNL3, DDX23, PCDH18, DNAAF10, GABRQ, ELK4, MBIP, CHURC1-FNTB, NME5, COQ10A, SH3BP5, CISD1, MPP2, MED6, ISOC2, RTN1, DIPK1B, ZFAND4, CSRNP3, DRD5, TEX13B, PGS1,
BST2, NOP9, RPS6KL1, TC2N, SNX22, HRH2, RAB4A, FBXO28, KRT77, CMKLR1, GMPPB, PAAF1, RIF1, KLHDC8B, POLR2C, MFAP2, OLFM4, STOML1, TOLLIP, PLXNA2, XRCC3, SEMA3F, SREK1, ABCF1, MEF2C,
MBD4, RIPK3, CDKL3, H2BC11, CNOT9, MYL6, CDK15, TBC1D31, CNTN3, PRELID2, FKBPL, NTRK1, NIF3L1, DHODH, LIMD2, NDUFA10, KIF25, LYSMD1, ZNF433, KLRG2, MIDN, SRP72, APOA2, SERPIND1, DALRD3,
ODAD1, ZNF319, HNRNPLL, SLC9B1, ZRSR2, LIPC, IFI27, ZNF765, MTMR1, ATXN10, NDP, MYCL, CHRNA7, KIF5C, BSN, FDPS, GFI1, CNOT12, HBP1, WASHC5, APOC1, BOLA2B, RESP18, FANCF, MYL12B,
NRSN2, PARP4, LYSMD4, CD81, PIM2, PABIR2, PKHD1, PRPH, ARHGEF11, APOB, KANK1, HIGD1B, IL1R2, AVPR2, TJP2, SPEG, NSMCE1, TRIM65, DMAC2L, ANKRD13D, ATP5MJ, TNNT3, ACVRL1, OMG, COX20,
RSRC2, MEIOC, OXCT2, GNB2, KCNH3, BCAP29, C1RL, SSR4, SLC40A1, CFAP263, NFIC, SEPTIN7, COQ4, DUSP3, TMUB2, SLC6A9, TMEM255A, MLH1, KLHL3, DYRK3, IL31, ZNF493, KIF3C, HOXD9, NPB,
CIMAP1A, DCAF6, SETBP1, MPI, MIA3, SPCS2, GNA15, YBX3, EPHB4, TREML2, SEPTIN4, PRDM4, CAMK1D, LPCAT4, DUSP1, PON1, CYP11B2, PALM3, LEMD3, MAP3K8, MYL7, TIGD3, HSP90AA1, CCDC178, ATP1A2,
RBM15, DGKG, CBX5, RASD2, STK33, MAGT1, SLC22A1, ZNF814, CFAP92, SLC2A1, ADAM15, RASGRP3, CXCR5, ABCC4, CHMP7, EPG5, RPP25L, DCP1B, RASSF5, PABPC1L2A, UBE2QL1, C2orf81, SACK1F, PPP1R37, PEA15,
TMEM266, ZNF329, PYGO1, CXXC5, JARID2, RAB2B, PJA2, TMEM74B, ARHGDIG, ZNF579, PRPF19, PTPDC1, TRIM64C, ALDH1L2, HECTD1, FAM27B, ARHGEF38, NCAPD2, ABI1, COL6A6, CCDC43, EPRS1, HSD17B8, TRIM71, C1QTNF3,
CLPTM1L, SHC3, TEC, OR51T1, PPP1R9A, SLAIN1, HLA-DPA1, FBXO4, TIPIN, DCLK1, TNRC6C, NSDHL, RLN3, ANGPTL4, WNT8A, EIF3M, CADM1, SPA17, ARID1B, CFAP251, PNLIPRP3, RFX3, PARPBP, EYS, SLC12A2,
HAUS2, DLG2, GDI1, SWAP70, MFN1, HNRNPK, VWA5B1, B8ZZR3, KANK3, CXCR6, EED, UTP18, NDUFA2, SMYD3, TMEM18, DDX3Y, KRTAP23-1, ANXA6, XRCC2, PNPO, PRP4K, FUCA1, CMSS1, NFASC, DRAP1,
HIVEP2, ARHGAP30, ZFYVE16, ENOPH1, PPFIA2, CTNND2, SH3TC2, KCNJ2, MAT1A, MYH9, RAP1GDS1, TRPC6, WFDC5, KCNJ12, CCNC, UGT3A2, OGN, ARHGAP23, SPTLC1, CCDC42, RIPK4, ZSCAN30, NOTCH3, RIT1, GID8,
MELTF, RGS6, RETSAT, STIM1, DDX59, GPAT4, DENND1C, HSD17B7, CDH11, ENG, ANKFN1, GRPEL1, CGAS, ARHGAP36, C1orf116, TKT, UROS, BIN1, ZSWIM2, MIEN1, CDK9, QRSL1, TAB3, GOSR1, MOS,
ATRNL1, RFPL4A, SPMIP9, CPLANE2, PRRT3, LIPA, ADAMTS10, RBPJ, TYRP1, CACNA2D2, GPR156, MRPS18C, NLK, ADD2, BID, ASL, MAP3K1, RRM2, SEC16A, ATP13A4, TRIP6, SLC5A5, PTBP1, ADAM17, PPIAL4C,
SORCS1, CILK1, SBDS, DYRK4, NPPC, CIROZ, AQP3, NMRAL1, TRMT11, POU2F2, CCL8, PPIH, DCLRE1C, CCND2, NOC4L, AKIRIN1, TMEM245, MAGEB17, CDH7, BAZ1A, HSPA12B, RSPH14, FAM3D, PLXNB2, ENGASE,
SPACA9, MAK, WASL, ID2, TMPRSS3, PRRX2, GPR173, TMEM35A, DNAJC25, ACRBP, CCNB3, HLA-DQA2, ARSI, IRGQ, TTC33, TTLL1, NSMCE4A, ZNF2, DUS1L, SETD6, SIK1, DPH2, KIAA0930, USP17L18, SYK,
JPT2, WDR53, FOXC1, PPIAL4G, TMED9, GMNN, CYP46A1, SLC25A26, TBPL1, ETF1, PDGFRB, ROCK1, B3GAT1, CRTAC1, KRTAP9-3, TTC9, EIF4G1, KLF4, SLX9, KLHL14, ZBTB40, CHCHD4, NEK8, LIMS1, ZCCHC2,
POP1, TSGA10, ELOA3P, SLC39A3, SQSTM1, TMBIM4, PIK3CB, PARP10, OTULIN, EIF2B4, DHDDS, OR10Q1, PIGM, SPTY2D1, PPEF1, SYNPO, BCL3, UXT, LRRC32, MSC, KIR3DX1, NAA25, CD1E, FAM76A, HERC5,
AL354898, ZFR, OSM, IRF1, RALGAPA1, MBD6, SGSH, TYSND1, SLC35A5, RNF40, LAPTM4A, NMI, ASPHD1, TLCD2, RTL6, RTN4IP1, SYNPO2, BORCS7, PSMD1, REPS2, RIMBP3C, FAHD2B, ARHGAP24, GPR63, SLC25A37,
CPQ, USP36, GNAQ, SRPRB, DOK7, HARS2, PLOD1, PPP1R10, SPRY4, TMCO4, LRRC34, PIN4, FAM120C, TUBA3D, ZFP36L2, P2RX2, GFER, ITGA9, NOP56, BARHL2, MOB2, TEKTL1, MT-ND4, ARHGAP5, OTUB1,
SGSM2, CBARP, DHX40, GRK2, ZNF526, GNPTG, VPS37D, CAMKK1, OSTM1, FAM110D, TFF1, FABP3, TLR5, PRG2, SLC26A2, OLFML2A, GABRP, NHSL3, IFT25, SNRNP70, GSTO1, USP47, TMPRSS7, NUDT10, MPRIP,
SV2C, C10orf62, FAM216B, CIC, PCYT1A, FBXO22, SERPINH1, SEMA3C, SDHAF1, DDX60, SPRR1B, SFMBT1, MPP1, OPRK1, SIPA1L1, DSC1, PPFIBP1, LPA, ARVCF, IL6, RNF139, CLK2, RAB5B, CRHBP, CPNE1,
PROSER1, ARID3A, SELENOS, EN2, GNG2, SYT15, SMARCD2, ABCA6, STOX1, PLSCR3, C1orf94, ZNF480, ITGAV, PDGFRL, CNPY4, KRT17, BRSK2, PPP1R18, RGMA, CYSLTR1, ADCY1, TGFBI, FAM24A, MAGEB6, FAM217A,
COX7B, GTF2H3, WBP4, TYMSOS, TMEM179B, H1-4, NOBOX, NCAM2, SLC30A5, WIPF1, CRAT, SUMO3, LRRC61, PTBP2, AMBRA1, CLRN1, MAIP1, PBX2, SOCS4, TNS4, ZNF610, SERPINA4, APBB3, SLC5A11, NRXN3,
DNMT3A, PGBDF, CCDC198, REEP3, CLDN11, POTEE, TIMM8A, PEX5L, B9D1, KPNB1, TBCA, RXRG, LIMS2, PENK, ZNF366, CFAP161, NDUFB3, UHMK1, MEAF6, SMUG1, MBD1, STRIP2, THSD7A, FHIP2B, PGM5,
ARC, MAP3K11, PAK6, RNASE9, RERE, DAD1, USPL1, RWDD3, PGM3, PTPN3, TTC7A, SLC68A1, CACYBP, PRAMEF12, CCNL2, CDK16, NOL10, RBMX2, RBPJL, CFHR5, CYB5A, TPM3, MSH2, POLR1C, IFT88,
UBQLN1, CNN2, SMARCC1, NPPA, COPS2, DCN, TMEM38A, BMP1, CALML4, GZMH, R3HDM2, IGSF9, CNTNAP3, POLL, ARHGAP25, FPR2, PRSS27, TNRC6A, ISYNA1, TIMM10B, RAP2C, SNTA1, CDKN2AIP, RCSD1, ANKMY2,
SUSD6, TSLIG2, UNG, FAM227A, OVOL2, IFNGR1, C1orf35, C1orf50, YIPF6, PGAM1, LMAN1, DNAH14, ALDH5A1, XIRP1, RNF103, PARP12, SNURF, SLC49A4, ZC3H12B, ANKRD44, MND1, PYGM, THSD1, ELF3, FAM170A,
ZEB1, LRRC42, SOD2, DMAC2, CCDC61, VLDLR, RARB, DEPTOR, FST, CHAC1, ZDHHC1, ZNF333, ABHD17B, FAM135A, QKI, LOC100996760, EEA1, FAM20C, CRCP, ANKRD60, ZNF687, C12orf76, TMEM150B, HSD3B2, P2RX4,
KATNIP, GABRA4, EPHA8, RBP1, PRH2, DEPDC5, AREG, RBL2, AGTR1, TSPAN17, TERB1, XRCC5, ZNF688, DGCR6, MAP4K5, SMARCB1, IRAG1, SNTB1, SNRPD1, LRP6, RPS5, GGT1, FKBP1A, FOXJ3, PRDM2,
ERICH6B, RPL13, BRWD3, SLC71A3P, SPEM2, ZSWIM1, IL17RA, CEP135, SLC25A31, UTP15, GPR4, ZNF749, IKBKB, SLC26A11, AFF4, TLR1, GBP7, ID4, RNF123, TBC1D3C, AXDND1, YKT6, DHRS13, PAK2, REEP5,
ITSN1, RTN4RL2, PDE6D, OFCC1, GCSH, CFAP418, NCALD, FYB2, PDZRN4, CCNQ, CELF1, LMNB2, GALK1, MTMR11, AURKC, EZH2, S100B, MRPL19, DROSHA, DMAP1, TERF2, BCL6B, FASN, LENEP, SPIRE1,
RPS18, GTF2A1, OPTC, USP9Y, HSDL2, P2RX6, SCARF1, TCTN3, SCNN1A, SV2A, KHDRBS3, GPATCH2, BLOC1S6, TMPRSS15, PKP2, LTBP4, SLC35D2, FOXP2, USP33, FBXO42, NHLRC2, ASTL, DNASE2, SCRN3, LINC02089,
SAT1, COPS9, PCDHB12, EEF1E1, TBC1D2, MAP2K2, KRT15, THRA, TXNDC12, RITA1, DSC3, NT5DC1, KMT5A, LOC100288966, HNRNPA3, CDK1, INO80C, PTGFR, ADGB, SCMH1, AZI2, WNT10A, PARP15, KPNA7, HEY2,
ZW10, TP53BP1, HSPB7, NPHS1, RGS4, TLE4, NUDT2, CIB4, THUMPD2, A4D251, NCKAP1L, SCYL3, CNPPD1, DCBLD1, ZNF326, PSCA, ATRIP, NAV3, ADGRL4, CD300LB, ING2, CYB561A3, ZNF385D, CAMK2N1, FAM20B,
LYST, FOXJ2, FGL1, NUP133, LINC01555, BPIFB1, RBFOX3, ATMIN, ZNF227, VAX1, HOXA5, EEF1AKMT2, ANLN, SLC25A11, TMEM108, ACY3, CHRNA5, UNC45A, SSC5D, MAMDC4, PHETA2, INPP5A, FSD1, CLNK, TNC,
SRC, AMY2A, MVK, C9JFK8, VCP, PAX8, KRT27, VWCE, SMC3, PYCR1, PAN3, AGT, PPT1, MTHFD1, MX2, S100A3, OR8S1, S100A13, FTO, ZBTB20, ZNF784, SPTSSA, COMMD3, TCFL5, CNOT4,
ERICH1, ABI2, ZNF398, RPS6KA2, TMEM40, MYO1A, B4GALT1, DPY19L3, TBX2, PRAM1, B4DH84, PCLAF, PRPF38B, PNCK, LANCL2, CYB5R2, DAPK3, F9, CYTH3, RNF32, GNA13, EWSR1, ZNF768, VPS72, CMYA5,
TENT5D, LTBP3, MAPK3, NPAS3, TRIM44, ERP29, ZBTB37, VEGFB, ACE, ABCC2, PLAAT2, GAS2L3, FOXN2, NAT10, SPATC1L, ZNF835, SS18L2, QSER1, PCBP3, TRHDE, FOXO3, C12orf43, HPS3, H4C8, CELF2,
TRA2B, HSPB8, DGAT1, KIF16B, CLEC4G, REEP2, RNASE10, APH1A, SUSD1, MRPS5, HLA-DRB5, ACTR3, PRPS2, YEATS4, CHIC1, PCSK5, PACC1, CRTC2, RPL14, DBF4, HRNR, SMARCE1, TSPAN6, MICU2, MTX1,
MMD2, INMT, SLC8A2, PAWR, PSMB5, DPP6, DESI2, TRAF3IP2, ENTREP1, AMY2B, GCK, RNF13, KBTBD7, CAV3, MTRF1L, NMU, DBNL, TUSC1, COL21A1, FITM2, SELENOW, ZBED3, SLC2A5, UBE2B, TCF19,
ADORA3, AKR1C3, GNAT3, DRC9, GNAI3, SMC1B, GSTA4, E9PJI5, SFTPA1, ZDHHC9, ACAP3, STAT6, BOLA2, LAX1, ZNF680, MAP2K4, ARFIP1, ST3GAL3, RPS4Y1, CCDC88C, GATD1, HOOK2, FHOD1, YWHAZ, ATG13,
ZFP30, CDKN2C, AL603926, RGS3, KRT83, MAGOH, DGKB, POLR2A, RBBP9, KIAA0513, SOD3, PCDHB1, PTPN6, ADAM23, ORC3, MRPL54, ETNPPL, WDR86, F2RL1, RPL5, EIF2S2, PIK3IP1, PRKD2, ETHE1, INTS4,
SQLE, USP7, PDE6B, TCN1, CCDC38, CYP19A1, RUBCNL, DNM1, ADAM29, ZNF202, ZNF609, CXCR2, IL10RB, ACBD3, CMKLR2, MLLT3, MFAP3, TCF23, FOXD4L5, IDH1, PSMC1, TRIM28, ZNF774, CLHC1, ALG3,
MYEF2, TPD52L3, TANGO2, CTU2, PFKFB2, CLDND1, POPDC1, SPG21, ADGRG7, PSMC3IP, AP4S1, INCENP, MYOCD, MAMDC2, CREBL2, PHETA1, KRI1, F2RL2, ZBTB41, RALYL, LYPD6, ZNF417, DLGAP2, BICDL1, TNFSF12,
SDR16C5, PDLIM4, CYBA, OTUD6A, RBM7, CDH26, TBC1D7, ZP4, GATA2, PHF19, OSTN, TXNRD3, ALKBH3, MATK, E7EP86, TOMM6, ARL1, MRPL13, LENG8, TRIM67, C9orf85, BEND5, BTN3A1, TUBGCP5, MTPN,
FYTTD1, FAM43A, TCIRG1, TAOK1, LRIF1, AP1G1, KIF12, NFIL3, SLC25A13, PDAP1, RRAGA, ICE1, MAPK13, KLK3, PCGF3, GMPR2, AGBL1, ALDH9A1, SLC22A25, INTS7, GNAI2, PSD, TMEM161B, TUBB, ETFB,
URI1, TMX3, JPH3, PLD4, CMTM7, ENDOG, H2BC5, MEGF10, BTC, ADPRS, BCL7B, SNAPC4, TUT7, KANK4, EIF4E, ZNF302, ADAMTSL4, MAP4K4, ZMYND15, ZNF830, USP6, PTPMT1, TNFRSF11A, SUMO4, FAM32A,
UQCRC2, PRDX6, CASP9, TRMT6, COPS3, KRT35, PDK3, KIAA0087, PTPRR, CIAO3, XPO4, TCEANC2, PTCHD1, KCNE4, PDIA3, KCNS3, DNAJA2, DUSP14, LYPD2, CLCF1, PAOX, RGPD2, DENND4B, CDKAL1, LRRC69,
PPM1H, DEFB131A, NDFIP2, ATP6V1G1, MB, ZNF468, REXO1, ANKRD18B, CNDP2, MAP2K3, TSNAXIP1, ATP10B, ACY1, FAM131A, ZBED1, NHS, CHTF18, PITPNM1, DPP10, RAB18, CEBPB, RPLP0, SKI, HTR4, ZNF529,
CD14, PLBD1, TMEM243, HS6ST1, ZNF230, GGTLC1, ERC1, TIMM44, NUDT17, SH3TC1, TM4SF18, RIMBP3B, PHPT1, MYL12A, MYLK4, TPSAB1, WDR54, KCTD18, AP3B2, AKNAD1, ATP5F1B, ADCY7, CARMIL2, ARL14EP, DET1,
WDR44, USP18, CLEC11A, IL22RA1, TAT, ZNF211, ZNF182, PIN1, ASMTL, C18orf32, CCAR1, RGN, MYO19, ZNF793, AAMDC, SIDT2, BRIP1, CYP4Z1, HDAC2, TOMM40, CD5, TMEM59, TESK1, LGR6, IGFBP4,
PODXL2, USP37, TMIGD1, WDR7, RBM22, MMP16, ADH5, FAM114A1, VGLL1, CFAP276, GPSM1, SYT13, MRPL47, NR3C1, KRT39, F13A1, RAN, DNAJB6, ZRSR2P1, NPIPB7, DDX27, RBCK1, MRPL57, GRIPAP1, DKK3,
OR2W3, CTSH, CKB, ZNF589, PEX7, KCNJ10, SH2D4B, STEAP2, ACTG1, RAC2, IL18RAP, GSR, ITGB6, EPPK1, QRFP, FCAR, H4C16, MECR, CBX3, PDCD2, C19orf44, PSD4, LGALS2, MGAT5B, GPR88,
ANKLE2, CSNK2B, VKORC1L1, ZC3H12D, ATP5IF1, TMSB4X, TRAF1, NAAA, HEMK1, PROK2, FKBP8, PGRMC1, EPB41L5, GLB1, IL1RAPL1, KLK10, SH3RF2, SALL4, TIMP4, MDH1B, COL4A1, JUP, PLEKHA7, ZNF823, TRAF2,
PPP1R12C, B4GALNT2, SEMA6B, LXN, ARHGEF9, DNAJC1, MYL10, RNF41, CCN3, PF4, GPNMB, RP2, FBXW9, VPS4A, OLFML1, CD82, SOS2, SMIM14, CDKN3, MLLT10, STT3B, DEPP1, MVB12A, ZNF273, PRICKLE4,
PYCARD, GGA3, SLIRP, PNPLA3, SKA2, PBLD, ZNF791, PEBP4, MFN2, TNFRSF17, RASD1, S1PR3, RUSC2, CPPED1, MRPL42, SF3B4, FXYD5, KIF14, HOXB13, ATP2B3, CDKL1, RPS20, UBFD1, MED15, POLH,
DMTF1, PALMD, DIP2C, ULK4, NUP93, SEC24D, MTCL1, CHAC2, RGPD3, DLEC1, FOXM1, PRRG2, NPAP1, TMEM88, ABHD8, DPH6, AHSG, TMPRSS13, HAS2, STX4, GJA1, PLD2, LYAR, SEPTIN1, BMP7,
SLC13A3, DNTTIP2, HSBP1, ATP2C1, RBMXL1, UVSSA, ACOX1, SFXN4, WEE1, LAIR1, NXT2, OSGEPL1, PRSS3, GRIA1, COMMD10, LAMB4, NFKBIE, CAMK2G, E7EMW9, IMP3, CHI3L1, PCBP4, TCEANC, GRK4, LRRC37A3,
SEPTIN14, CORO1B, IL10RA, C17orf100, CCR9, DARS2, FAM91A1, EIF5B, EGR3, SLC19A3, DHRS12, ABCG2, PRDM8, GPR27, MYORG, H0Y6Q5, VCAM1, RNF157, TLX3, ZNF251, B4DLE8, DDX53, IGDCC3, PBX1, CYCS,
EBI3, IFNGR2, FAM204A, DOLK, CALML3, SETD5, METRNL, AMER3, EBP, FAM47E, PPIP5K2, HSPA2, COX4I2, TINAG, C1orf226, COL9A1, NTN4, TVP23A, SNAP29, FBLIM1, CMTM4, RASA4, ZFP91, PNPLA4, TRPM3,
OR10AD1, SEC23A, TMCC3, SREBF1, DCPS, ZNF736, TBX4, DBR1, TNFRSF12A, POLE4, CRLF1, WDR27, CRELD2, EEF1D, ABI3, SNX17, LRP3, AMN, CMC1, DDX5, NAPB, ARHGEF5, HIRIP3, ATP6V0E2, AGAP1,
H2AC11, AMY1A, ESPL1, ZHX1, COL5A2, ABHD12, TMEM267, SACK1B, ZNF280C, C12orf42, NOMO1, KCNK3, SPTA1, SPATA31G1, PDPK1, TBC1D8, ZMAT1, TFR2, NAALADL2, NPHP4, ALKBH4, HDLBP, LETM1, RPL26L1, LEPR,
PIPOX, ADAM10, ZIC4, ATP11AUN, ROGDI, AMMECR1L, ADGRE5, LAMC1, DIABLO, SPANXB1, SLC17A4, CKMT1B, STX10, IMPA1, RMC1, GLT1D1, TUFM, PLCG1, GPX7, RSPO2, KRT13, SOWAHA, SLC12A4, FAF1, ACTR1B,
DLL4, KIF23, MRPL24, FABP6, CMPK1, PSMB3, ZNF485, HIF3A, G2E3, MGA, FURIN, TAB2, WAS, LIMK1, KCNJ13, MSMO1, FAM120AOS, LSM7, ANKRD20A4P, C1S, BCO1, MED11, CEP44, RHOBTB1, LRRN2,
ZNF799, DPF1, CHRD, ELAVL2, PHF2, SLC35B3, STAT1, HJV, CNOT10, VPS45, ATP5F1A, UBE2K, WBP1L, RAB11FIP1, MPV17, SKA1, TNFSF9, TM2D1, PSMD3, SCX, STAR, BAX, BBS7, ZDHHC14, TNFSF4,
RHOV, KHDRBS2, BRICD5, DNAH2, AGPAT1, KCNF1, ZNF584, LOC100288336, ACBD4, RGL3, CEP112, HLA-DQB1, ARHGDIA, ADGRF4, CSF3R, ARMC6, SCG3, PGBD3, SNAP23, GALNT5, BRCA2, RIN3, SACK1G, MRPL22, NFKB1
